Familial glucocorticoid deficiency
Homo sapiens, DisGeNET, all sources

UMLS: C4054695
Class: Disease or Syndrome

Score 0.3 or more (1):
- TXNRD2 (thioredoxin reductase 2)

Score 0.1 to 0.3 (2):
MC2R, POMC

Score below 0.1, mostly text-mined (6):
NNT, MRAP, FGD1, MC1R, STAR, AAAS
